GO term: signal recognition particle
Species: Mus musculus
Database: Gene Ontology annotations
Description: A complex of protein and RNA which facilitates translocation of proteins across membranes.
Identifier: GO:0048500
Parent terms: is a ribonucleoprotein complex; part of cytoplasm
Child terms with annotated genes: signal recognition particle, endoplasmic reticulum targeting (23)
Aspect: cellular component
Evidence codes: IEA electronic annotation; ISO sequence orthology

Genes annotated directly (3):
- Srp68 (signal recognition particle 68): part of, IEA; ISO
- Srp19 (signal recognition particle 19): part of, IEA; ISO
- Srp72 (signal recognition particle 72): part of, IEA; ISO

Genes annotated directly: part of, IEA (4):
- Srp54a (signal recognition particle 54A)
- Srp14 (signal recognition particle 14)
- Srp9 (signal recognition particle 9)
- Srp54c (signal recognition particle 54C)

Further genes annotated to more specific terms (16):
Gm24514 Gm22649 Gm24812 Gm25687 Gm24576 Gm24105 Gm25735 Gm22701 Gm22876 Gm25574 Gm26461 Gm24809 Gm23153 Gm25072 Gm22567 Rn7s6
